Phenotype: frontal bone
Species: Danio rerio
Database: ZFIN single-gene phenotypes, by affected structure or process
Description: Large elongated paired dermal bones that roof the cranium and bear part of the supraorbital canal. The frontal bones cover the upper edge of the lateral ethmoid, orbitosphenoid and pterosphenoids and overlaps the parietal bone posteriorly.
Identifier: ZFA:0000514
Parent terms: is a dermal bone; part of dermatocranium; part of orbital region; part of neurocranium; part of cranial vault
Aspect: zebrafish anatomy

Genes whose perturbation gives this phenotype (5):
- fgfr3 (fibroblast growth factor receptor 3): (ossification delayed) fgfr3<zf3388/zf3388> (AB) ZDB-PUB-200710-20
- cyp26b1 (cytochrome P450 family 26 subfamily B member 1): (fused with parietal bone) cyp26b1<t24295/t24295> ZDB-PUB-111111-5; (decreased length) cyp26b1<t24295/t24295> ZDB-PUB-111111-5
- sp7 (Sp7 transcription factor): (decreased thickness) sp7<hu2790/hu2790> ZDB-PUB-160320-10
- trpm7 (transient receptor potential cation channel, subfamily M, member 7): (composition) trpm7<j124e1/j124e1> ZDB-PUB-050413-15
- ahr2 (aryl hydrocarbon receptor 2): (morphology) ahr2<osu1/osu1> (SPF 5-D) ZDB-PUB-180302-7
